# abnormal number of incisors

Organism: Homo sapiens
Source: Harmonizome dataset HPO Gene-Disease Associations
Set type: phenotype
Association: gene-phenotype associations by mapping disease genes to disease phenotypes
Measurement: association by data aggregation

The presence of an altered number of of the incisor teeth.. (Human Phenotype Ontology, HP_0011064)

Genes (12):
B3GLCT, ANKRD11, EIF4A3, EVC, BCOR, SIX3, PTCH1, GLI2, SHH, NAA10, BLM, NHS

Link: http://compbio.charite.de/hpoweb/showterm?id=HP:0011064
